Disease: Klinefelter syndrome
Species: Rattus norvegicus
Database: Rat Genome Database disease ontology annotations
Description: A chromosomal duplication syndrome that is characterized by infertility and that has material basis in an extra X chromosome in cells in men.
Identifier: DOID:1921
Synonyms: 47, XXY; 48,XXYY syndrome; 49,XXXXY Syndrome; Hypogonadotropic Hypogonadism; Klinefelter's syndrome; Klinefelters syndrome
Parent terms: is a chromosomal duplication syndrome; is a hypogonadism; is a syndrome; is a Sex Chromosome Disorders of Sex Development
Evidence codes: ISO sequence orthology

Genes annotated directly (27):
- Chd7 (chromodomain helicase DNA binding protein 7): ISO from ClinVar PMID:25741868
- Fgf8 (fibroblast growth factor 8): ISO from ClinVar PMID:25741868
- Fgfr1 (Fibroblast growth factor receptor 1): ISO from ClinVar PMID:11297579
- Foxa2 (forkhead box A2): ISO from ClinVar PMID:25741868
- Gnrh1 (gonadotropin releasing hormone 1): ISO from ClinVar PMID:19567835
- Gnrhr (gonadotropin releasing hormone receptor): ISO from ClinVar PMID:10999776
- Hs6st1 (heparan sulfate 6-O-sulfotransferase 1): ISO from ClinVar PMID:21700882
- Il17rd (interleukin 17 receptor D): ISO from ClinVar PMID:25741868
- Kiss1r (KISS1 receptor): ISO from ClinVar PMID:25741868
- Klb (klotho beta): ISO from ClinVar PMID:28492532
- Lgr4 (leucine-rich repeat-containing G protein-coupled receptor 4): ISO from ClinVar PMID:25741868
- Lhb (luteinizing hormone subunit beta): ISO from ClinVar PMID:28492532
- Nhlh2 (nescient helix loop helix 2): ISO from ClinVar PMID:25741868
- Plxna3 (plexin A3): ISO from ClinVar PMID:28492532
- Pnpla6 (patatin like domain 6, lysophospholipase): ISO from ClinVar PMID:25033069
- Polr3b (RNA polymerase III subunit B): ISO from ClinVar PMID:22036172
- Pou6f2 (POU class 6 homeobox 2): ISO from ClinVar PMID:25741868
- Prok2 (prokineticin 2): ISO from ClinVar PMID:17054399
- Prokr2 (prokineticin receptor 2): ISO from ClinVar PMID:16537498
- Sema3f (semaphorin 3F): ISO from ClinVar PMID:25741868
- Sin3a (SIN3 transcription regulator family member A): ISO from ClinVar PMID:25741868
- Sox11 (SRY-box transcription factor 11): ISO from ClinVar PMID:25741868
- Spry4 (sprouty RTK signaling antagonist 4): ISO from ClinVar PMID:25741868
- Tac3 (tachykinin precursor 3): ISO from ClinVar PMID:16199547
- Tacr3 (tachykinin receptor 3): ISO from ClinVar PMID:20194706
- Wdr11 (WD repeat domain 11): ISO from ClinVar PMID:25741868
- Wfdc17 (WAP four-disulfide core domain 17): ISO from ClinVar PMID:11297579

Genes annotated directly: ISO from ClinVar (4):
- Bbip1 (BBSome interacting protein 1)
- Ccdc141 (coiled-coil domain containing 141)
- Lepr (leptin receptor)
- Nlgn3 (neuroligin 3)
